Gene set: Oral_mucosa (part 3 of 4)
Species: Homo sapiens
Database: Enrichr library Jensen TISSUES
Set type: genes or proteins expressed in a tissue or cell type
Resource: http://tissues.jensenlab.org/

Genes, continued:
MLLT6, MLPH, MLST8, MLX, MLXIP, MMAA, MMAB, MMACHC, MMADHC, MMEL1, MMP10, MMP11, MMP14, MMP15, MMP16, MMP2, MMP21, MMP24, MMP25, MMP26, MMP3, MMP8, MMS19, MN1, MNAT1,
MND1, MNMIP1, MNS1, MOB1A, MOB1B, MOB4, MOCOS, MOCS1, MOCS2, MOCS3, MOGAT1, MOGAT2, MOK, MON1B, MORC1, MORC2, MORC3, MORF4L1, MORF4L2, MORN1, MORN3, MORN5, MOS, MOSPD1, MOSPD3,
MPC1, MPC2, MPDZ, MPEG1, MPHOSPH10, MPHOSPH6, MPHOSPH8, MPHOSPH9, MPI, MPL, MPND, MPP7, MPRIP, MPV17L, MPZL1, MPZL2, MPZL3, MRAP, MRAS, MRC2, MRE11, MRGPRD, MRGPRE, MRI1, MRM1,
MRM3, MRNIP, MROH1, MROH2A, MROH9, MRPL1, MRPL10, MRPL11, MRPL13, MRPL14, MRPL15, MRPL16, MRPL17, MRPL18, MRPL19, MRPL2, MRPL20, MRPL21, MRPL22, MRPL23, MRPL24, MRPL27, MRPL28, MRPL3, MRPL34,
MRPL35, MRPL36, MRPL37, MRPL38, MRPL39, MRPL4, MRPL40, MRPL41, MRPL42, MRPL44, MRPL45, MRPL47, MRPL48, MRPL49, MRPL50, MRPL51, MRPL52, MRPL53, MRPL54, MRPL55, MRPL58, MRPL9, MRPS10, MRPS11, MRPS12,
MRPS14, MRPS15, MRPS16, MRPS17, MRPS18A, MRPS18C, MRPS2, MRPS21, MRPS22, MRPS23, MRPS24, MRPS25, MRPS26, MRPS28, MRPS30, MRPS31, MRPS34, MRPS35, MRPS5, MRPS6, MRPS7, MRPS9, MRRF, MRTFA, MRTFB,
MRTO4, MS4A18, MS4A6A, MS4A7, MS4A8, MSANTD2, MSANTD3-TMEFF1, MSH2, MSH4, MSH6, MSI1, MSI2, MSL1, MSL2, MSLN, MSMO1, MSMP, MSN, MSR1, MSRA, MSRB1, MSRB2, MSRB3, MST1, MST1R,
MSTN, MSTO1, MSX1, MT-ATP8, MT-CO1, MT-CO2, MT-CO3, MT-CYB, MT-ND3, MT1A, MT1H, MT3, MTA2, MTA3, MTARC2, MTBP, MTCH1, MTCL1, MTCL2, MTDH, MTERF4, MTF1, MTFMT, MTFR1L, MTG1,
MTG2, MTHFD1, MTHFD1L, MTHFS, MTIF3, MTM1, MTMR10, MTMR11, MTMR12, MTMR2, MTMR8, MTNAP1, MTO1, MTPAP, MTPN, MTR, MTRES1, MTREX, MTRF1L, MTSS2, MTUS2, MUC1, MUC15, MUC19, MUC21,
MUL1, MUM1, MUSTN1, MUTYH, MVB12A, MVB12B, MVD, MVK, MVP, MX1, MX2, MXD1, MXD4, MXI1, MXRA8, MYADM, MYB, MYBBP1A, MYBL2, MYBPC2, MYC, MYCBP, MYCBPAP, MYD88, MYDGF,
MYEF2, MYF5, MYG1, MYH10, MYH15, MYH9, MYL12A, MYL12B, MYL5, MYL9, MYLK, MYLK2, MYLK3, MYLK4, MYMK, MYNN, MYO10, MYO16, MYO18A, MYO1A, MYO1B, MYO1C, MYO1E, MYO1H, MYO3B,
MYO5A, MYO5B, MYO5C, MYO6, MYO7A, MYO7B, MYO9A, MYO9B, MYOCD, MYOD1, MYOF, MYOG, MYOM1, MYOM2, MYOM3, MYRF, MYRFL, MYSM1, MYT1L, MZF1, MZT2A, MZT2B, N4BP1, N4BP2, N4BP2L1,
N4BP2L2, N4BP3, NAA10, NAA11, NAA15, NAA16, NAA25, NAA35, NAA38, NAA40, NAA60, NAA80, NAAA, NAALAD2, NAALADL2, NAB1, NAB2, NACC1, NACC2, NADK, NADK2, NAE1, NAF1, NAGA, NAGK,
NAIP, NALCN, NAMPT, NAMPTP1, NANOG, NANOS1, NANP, NAP1L1, NAP1L3, NAP1L4, NAP1L5, NAPA, NAPB, NAPEPLD, NAPG, NAPRT, NARS1, NARS2, NASP, NAT1, NAT10, NAT16, NAT8, NAV1, NAV2,
NAV3, NAXE, NBAS, NBEA, NBEAL1, NBEAL2, NBL1, NBN, NBPF11, NBPF12, NBPF14, NBPF15, NBPF20, NBPF3, NBPF4, NBPF6, NCAM2, NCAPD2, NCAPD3, NCAPG, NCAPG2, NCAPH, NCBP1, NCBP2, NCBP3,
NCK1, NCK2, NCKAP1, NCKAP1L, NCKAP5L, NCLN, NCOA1, NCOA3, NCOA5, NCOA6, NCOA7, NCOR1, NCR3LG1, NCS1, NCSTN, NDE1, NDEL1, NDFIP1, NDFIP2, NDOR1, NDRG1, NDRG2, NDRG3, NDST1, NDUFA1,
NDUFA12, NDUFA13, NDUFA2, NDUFA3, NDUFA5, NDUFA6, NDUFA7, NDUFA8, NDUFA9, NDUFAB1, NDUFAF1, NDUFAF2, NDUFAF3, NDUFAF4, NDUFAF6, NDUFAF7, NDUFB1, NDUFB11, NDUFB2, NDUFB3, NDUFB4, NDUFB5, NDUFB6, NDUFB7, NDUFB8,
NDUFB9, NDUFC2, NDUFS4, NDUFS5, NDUFS6, NDUFV2, NDUFV3, NEBL, NECTIN1, NECTIN3, NECTIN4, NEDD1, NEDD4, NEDD8, NEDD9, NEFM, NEIL1, NEK1, NEK3, NEK4, NEK5, NEK6, NEK7, NEK8, NELFA,
NELFB, NELL1, NELL2, NEMF, NEMP1, NENF, NEO1, NES, NET1, NETO2, NEU2, NEU3, NEU4, NEURL1B, NEURL2, NEUROD1, NEUROG2, NEUROG3, NF1, NF2, NFATC2, NFATC3, NFATC4, NFE2, NFE2L1,
NFE2L2, NFE2L3, NFIA, NFIB, NFIC, NFKB1, NFKB2, NFKBIA, NFKBIB, NFKBID, NFKBIE, NFKBIZ, NFRKB, NFS1, NFU1, NFYA, NFYB, NGB, NGEF, NGFR, NGRN, NHEJ1, NHERF1, NHERF4, NHLH1,
NHP2, NHS, NHSL1, NHSL2, NHSL3, NIBAN1, NIBAN2, NICOL1, NID1, NIF3L1, NIFK, NIM1K, NIN, NINL, NIP7, NIPA1, NIPAL1, NIPAL3, NIPAL4, NIPBL, NIPSNAP2, NIPSNAP3A, NIPSNAP3B, NISCH, NIT2,
NKAIN2, NKAIN3, NKAP, NKAPD1, NKD1, NKX2-2, NKX3-2, NKX6-3, NLE1, NLGN3, NLRC4, NLRP1, NLRP10, NLRP11, NLRP12, NLRP13, NLRP14, NLRP2, NLRP3, NLRP4, NLRP5, NLRP7, NLRP8, NLRX1, NMB,
NME1, NME3, NME6, NME7, NME8, NME9, NMI, NMNAT2, NMNAT3, NMRAL1, NMRK1, NMS, NMT1, NMT2, NMU, NMUR1, NMUR2, NNT, NOA1, NOAZFP, NOB1, NOBOX, NODAL, NOG, NOL11,
NOL3, NOL4, NOL6, NOL7, NOL8, NOLC1, NOM1, NOMO1, NOMO2, NOMO3, NONO, NOP10, NOP14, NOP16, NOP2, NOP53, NOP56, NOP58, NOPCHAP1, NOS2, NOSIP, NOSTRIN, NOTCH1, NOTCH2NLA, NOTCH3,
NOTO, NOVA1, NOVA2, NOX1, NOX4, NPC1, NPC2, NPDC1, NPEPL1, NPEPPS, NPFFR1, NPFFR2, NPHP1, NPIPA1, NPIPA3, NPIPB7, NPLOC4, NPM1, NPM3, NPR1, NPR3, NPRL2, NPRL3, NPS, NPTX2,
NPVF, NPY, NPY1R, NPY4R, NPY5R, NQO1, NQO2, NR1D1, NR1D2, NR1H2, NR1H3, NR1H4, NR1I3, NR2C2, NR2C2AP, NR2F1, NR3C1, NR3C2, NR4A2, NR4A3, NR5A2, NRARP, NRAS, NRBF2, NRBP1,
NRBP2, NRCAM, NRDC, NRDE2, NREP, NRF1, NRG2, NRG4, NRIP1, NRIP3, NRK, NRP1, NRP2, NRROS, NRSN1, NRSN2, NRXN3, NSA2, NSD2, NSD3, NSDHL, NSF, NSFL1C, NSG1, NSL1,
NSMAF, NSMCE1, NSMF, NSRP1, NSUN2, NSUN4, NSUN6, NSUN7, NT5C1A, NT5C2, NT5C3B, NT5DC2, NT5DC4, NT5E, NTAN1, NTAQ1, NTF3, NTF4, NTHL1, NTMT1, NTN1, NTN3, NTN4, NTPCR, NTRK1,
NTRK2, NTRK3, NUAK2, NUB1, NUBP1, NUBP2, NUBPL, NUCB1, NUCB2, NUCLEOLIN, NUDC, NUDCD2, NUDCD3, NUDT1, NUDT12, NUDT13, NUDT14, NUDT15, NUDT16, NUDT16L1, NUDT17, NUDT18, NUDT2, NUDT21, NUDT22,
NUDT4, NUDT7, NUDT8, NUDT9, NUFIP1, NUFIP2, NUMA1, NUMB, NUP133, NUP153, NUP155, NUP188, NUP205, NUP210, NUP214, NUP35, NUP42, NUP43, NUP50, NUP58, NUP62, NUP62CL, NUP85, NUP88, NUP93,
NUS1, NUSAP1, NUTF2, NUTM1, NVL, NWD1, NWD2, NXF1, NXF3, NXF5, NXN, NXPE2, NXPE3, NXPH1, NXT2, NYAP1, NYAP2, NYNRIN, OAS1, OAS2, OAS3, OASL, OAT, OAZ1, OAZ2,
OAZ3, OBI1, OBP2A, OBSCN, OBSCN-AS1, OBSL1, OCEL1, OCIAD1, OCIAD2, OCLN, OCRL, OCSTAMP, ODAD1, ODC1, ODF2L, ODR4, OFD1, OGA, OGDH, OGFOD1, OGFOD2, OGG1, OGT, OIP5, OIT3,
OLA1, OLAH, OLFM1, OLFM2, OLFML2A, OLFML2B, OLFML3, OLIG2, OLIG3, OLR1, OMA1, OPA3, OPHN1, OPN3, OPRK1, OPTC, OPTN, OR10AD1, OR10D3, OR10Q1, OR10Z1, OR13D1, OR14A2, OR1Q1, OR1S1,
OR1S2, OR2C3, OR2D3, OR2K2, OR2M4, OR2T11, OR2W3, OR4C15, OR4C3, OR4K15, OR4M1, OR4M2, OR4X2, OR51E1, OR51G1, OR51J1, OR51M1, OR51Q1, OR51T1, OR52D1, OR52E2, OR5A2, OR5L1, OR5L2, OR5T1,
OR5T2, OR5T3, OR6B1, OR6K3, OR6T1, OR7C2, OR8K1, OR8U3, ORAI1, ORAI2, ORAI3, ORC1, ORC2, ORC3, ORC4, ORC5, ORC6, ORM1, ORM2, OS9, OSBP, OSBP2, OSBPL10, OSBPL11, OSBPL1A,
OSBPL2, OSBPL7, OSBPL9, OSCP1, OSER1, OSGEP, OSGEPL1, OSGIN2, OSM, OSMR, OSR2, OSTF1, OSTN, OTOA, OTOF, OTOP1, OTOP3, OTUB1, OTUB2, OTUD1, OTUD3, OTUD4, OTUD5, OTUD6A, OTUD6B,
OTUD7A, OTUD7B, OTULIN, OTULINL, OVCH1, OVOL1, OXA1L, OXCT1, OXCT2, OXER1, OXNAD1, OXR1, OXSM, OXSR1, OXTR, P2RX1, P2RX2, P2RX3, P2RX4, P2RX5, P2RX6, P2RX7, P2RY1, P2RY10, P2RY11,
P2RY12, P2RY14, P2RY2, P3H1, P3H2, P3H4, P4HA1, P4HA2, P4HA3, P4HB, P4HTM, PA2G4, PABIR1, PABPC1, PABPC1L2A, PABPC3, PABPC4, PABPC5, PABPN1, PABPN1L, PACC1, PACS1, PACS2, PACSIN3, PADI3,
PAF1, PAFAH1B1, PAFAH1B2, PAFAH2, PAGE2, PAGE2B, PAGE5, PAGR1, PAICS, PAIP2, PAIP2B, PAK1, PAK1IP1, PAK2, PAK4, PAK6, PALB2, PALD1, PALM, PALM3, PALMD, PAM, PANK4, PANX1, PAOX,
PAPOLA, PAPOLB, PAPOLG, PAPSS1, PAQR7, PARD3B, PARD6A, PARD6G, PARK7, PARM1, PARN, PARP1, PARP12, PARP14, PARP16, PARP2, PARP4, PARP6, PARP8, PARS2, PARVA, PARVG, PASK, PATL1, PATZ1,
PAWR, PAX4, PAX6, PAXBP1, PAXIP1, PAXX, PBDC1, PBK, PBLD, PBRM1, PBX1, PBX3, PBXIP1, PC, PCARE, PCBD2, PCBP1, PCBP2, PCCA, PCDH1, PCDH10, PCDH12, PCDH17, PCDH18, PCDH7,
PCDH8, PCDHAC2, PCDHB1, PCDHB10, PCDHB11, PCDHB12, PCDHB14, PCDHB15, PCDHB16, PCDHB4, PCDHB7, PCDHB8, PCDHGC4, PCF11, PCGF1, PCGF3, PCIF1, PCK1, PCK2, PCLO, PCM1, PCMT1, PCMTD1, PCNA, PCNP,
PCNT, PCNX2, PCNX3, PCNX4, PCOLCE, PCOLCE2, PCP4, PCSK2, PCSK4, PCTP, PCYOX1, PCYT1A, PCYT2, PDAP1, PDCD1, PDCD10, PDCD11, PDCD1LG2, PDCD2, PDCD2L, PDCD4, PDCD5, PDCD6, PDCD6IP, PDCL,
PDCL2, PDCL3, PDE11A, PDE12, PDE1A, PDE1B, PDE1C, PDE2A, PDE3B, PDE4A, PDE4B, PDE4D, PDE4DIP, PDE5A, PDE6D, PDE8A, PDE8B, PDGFA, PDGFB, PDGFD, PDGFRB, PDHA1, PDHA2, PDHB, PDHX,
PDIA2, PDIA3, PDIA4, PDIA5, PDIA6, PDK1, PDK2, PDK3, PDK4, PDLIM1, PDLIM5, PDP1, PDP2, PDPK1, PDPN, PDPR, PDRG1, PDS5A, PDS5B, PDSS1, PDSS2, PDXDC1, PDXK, PDXP, PDYN,
PDZD11, PDZD2, PDZD8, PDZD9, PDZK1, PDZRN3, PDZRN4, PEA15, PEAK1, PEAK3, PEBP4, PECR, PEDS1, PEG3, PELI1, PELI2, PELI3, PELO, PELP1, PENK, PEPD, PER3, PEX11A, PEX13, PEX14,
PEX16, PEX19, PEX2, PEX26, PEX3, PEX39, PEX5, PEX6, PEX7, PFDN1, PFDN2, PFDN4, PFKFB3, PFKM, PFKP, PFN1, PFN4, PGAM1, PGAM2, PGAM4, PGAP2, PGAP3, PGAP4, PGAP6, PGBD1,
PGBD2, PGBD3, PGD, PGF, PGGT1B, PGK1, PGK2, PGLS, PGLYRP2, PGLYRP4, PGM3, PGP, PGPEP1, PGPEP1L, PGR, PGRMC1, PGRMC2, PGS1, PHACTR1, PHACTR2, PHACTR3, PHAF1, PHB1, PHB2, PHC1,
PHC2, PHC3, PHEX, PHF10, PHF11, PHF12, PHF14, PHF2, PHF20, PHF21A, PHF23, PHF24, PHF3, PHF5A, PHF6, PHF7, PHGDH, PHIP, PHKA2, PHLDA1, PHLDA3, PHLDB1, PHLDB3, PHLPP1, PHLPP2,
PHOSPHO2, PHPT1, PHRF1, PHTF2, PHYH, PI16, PI3, PI4K2B, PI4KB, PIANP, PIAS1, PIAS4, PICALM, PICK1, PIDD1, PIERCE1, PIF1, PIGA, PIGB, PIGH, PIGL, PIGN, PIGQ, PIGR, PIGU,
PIGW, PIGX, PIH1D1, PIH1D2, PIK3C2A, PIK3C3, PIK3CA, PIK3CB, PIK3CD-AS1, PIK3IP1, PIK3R1, PIK3R3, PIK3R4, PILRB, PIMREG, PIN1, PIN4, PINK1, PIP4K2C, PIP4P1, PIP4P2, PIP5K1A, PIP5K1B, PIP5K1C, PIP5KL1,
PIPOX, PIR, PISD, PITHD1, PITPNA, PITPNB, PITPNM2, PITRM1, PITX1, PITX3, PIWIL1, PIWIL3, PIWIL4, PJA1, PJA2, PKD1L1, PKD1L1-AS1, PKD2, PKD2L1, PKD2L2, PKDCC, PKHD1L1, PKIB, PKM, PKMYT1,
PKN1, PKN2, PKNOX2, PKP1, PKP3, PKP4, PLA1A, PLA2G10, PLA2G15, PLA2G1B, PLA2G2A, PLA2G3, PLA2G4A, PLA2G4C, PLA2G4E, PLA2G6, PLAA, PLAAT1, PLAAT2, PLAAT3, PLAAT4, PLAAT5, PLAT, PLAU, PLCB1,
PLCB2, PLCD1, PLCD3, PLCE1, PLCG1, PLCG2, PLCH1, PLCL1, PLCL2, PLCXD1, PLCXD2, PLD1, PLD2, PLD3, PLD4, PLD5, PLD6, PLEC, PLEK2, PLEKHA1, PLEKHA2, PLEKHA3, PLEKHA4, PLEKHA5, PLEKHD1,
PLEKHF2, PLEKHG1, PLEKHG2, PLEKHG4, PLEKHH3, PLEKHJ1, PLEKHM2, PLEKHN1, PLEKHS1, PLET1, PLG, PLGRKT, PLIN3, PLK1, PLK2, PLK3, PLK4, PLK5, PLOD2, PLPBP, PLPP3, PLPP4, PLPPR2, PLPPR3, PLPPR4,
PLPPR5, PLRG1, PLS1, PLS3, PLSCR5, PLXDC1, PLXDC2, PLXNA1, PLXNA2, PLXNB1, PLXNB2, PLXNC1, PLXND1, PM20D2, PMCH, PMFBP1, PML, PMM1, PMPCA, PMPCB, PMS1, PMS2, PMVK, PNCK, PNISR,
PNKD, PNKP, PNLDC1, PNLIPRP3, PNMA3, PNMA6A, PNMA8A, PNMA8B, PNN, PNP, PNPLA4, PNPLA5, PNPLA6, PNPLA7, PNPLA8, PNPO, PNPT1, PNRC2, POC1A, POC5, PODN, PODNL1, PODXL2, POFUT2, POFUT3,
POFUT4, POGK, POGLUT1, POGLUT2, POGLUT3, POGZ, POLA1, POLA2, POLB, POLD1, POLD2, POLD3, POLDIP3, POLE2, POLE3, POLG, POLH, POLQ, POLR1A, POLR1B, POLR1C, POLR1D, POLR1E, POLR1F, POLR1G,
POLR2A, POLR2B, POLR2C, POLR2D, POLR2F, POLR2G, POLR2H, POLR2I, POLR2J3, POLR3A, POLR3B, POLR3C, POLR3E, POLR3F, POLR3G, POLR3GL, POLR3H, POLR3K, POLRMT, POM121, POM121C, POM121L12, POM121L7P, POMGNT2, POMK,
POMP, PON1, PON2, POP4, POP5, POP7, POPDC3, POR, PORCN, POTEB, POTEC, POTEE, POTEF, POTEG, POTEH, POTEI, POTEJ, POU1F1, POU2AF2, POU2F1, POU3F4, POU6F1, POU6F2, PP13004, PP2D1,
PPA1, PPA2, PPARD, PPARG, PPAT, PPCDC, PPCS, PPDPF, PPDPFL, PPEF1, PPEF2, PPFIA1, PPFIA2, PPFIA3, PPFIBP2, PPHLN1, PPIA, PPIB, PPID, PPIE, PPIG, PPIH, PPIL2, PPIL3, PPIL4,
PPIP5K1, PPL, PPM1A, PPM1B, PPM1D, PPM1E, PPM1F, PPM1G, PPM1H, PPM1J, PPM1K, PPM1N, PPME1, PPOX, PPP1CA, PPP1CB, PPP1CC, PPP1R12C, PPP1R13B, PPP1R13L, PPP1R14A, PPP1R14B, PPP1R15A, PPP1R1B, PPP1R2,
PPP1R21, PPP1R26, PPP1R27, PPP1R36, PPP1R3B, PPP1R3C, PPP1R3D, PPP1R42, PPP1R7, PPP1R8, PPP1R9A, PPP2CA, PPP2CB, PPP2R1B, PPP2R2A, PPP2R2B, PPP2R2C, PPP2R2D, PPP2R3A, PPP2R3C, PPP2R5B, PPP2R5C, PPP2R5D, PPP2R5E, PPP3CA,
PPP3CB, PPP3CC, PPP3R2, PPP4C, PPP4R1, PPP4R1L, PPP4R2, PPP4R3A, PPP4R3B, PPP5C, PPP6R1, PPP6R2, PPP6R3, PPTC7, PPWD1, PQBP1, PRAF2, PRAG1, PRAM1, PRAME, PRAMEF12, PRAMEF7, PRAMEF8, PRCC, PRDM1,
PRDM10, PRDM11, PRDM14, PRDM15, PRDM2, PRDM4, PRDM5, PRDM6, PRDM8, PRDX1, PRDX3, PRDX4, PRDX5, PRDX6, PREB, PRELID1, PRELID2, PRELID3B, PREP, PREPL, PRF1, PRICKLE2, PRICKLE4, PRIM1, PRIMPOL,
PRKAA1, PRKAB1, PRKAB2, PRKACA, PRKACB, PRKACG, PRKAG2, PRKAR2A, PRKCA, PRKCD, PRKCE, PRKCH, PRKCSH, PRKCZ, PRKD1, PRKD3, PRKG1, PRKG2, PRKRA, PRKRIP1, PRKX, PRM1, PRM2, PRMT1, PRMT2,
PRMT2IP, PRMT3, PRMT5, PRMT6, PRMT7, PRMT8, PRNT, PROC, PROCA1, PRODH, PROKR1, PROKR2, PROM1, PROM2, PRORP, PROS1, PROSER1, PROSER2, PROSER3, PROZ, PRP4K, PRPF18, PRPF19, PRPF3, PRPF31,
PRPF38A, PRPF39, PRPF4, PRPF40A, PRPF40B, PRPF6, PRPF8, PRPS1, PRPSAP2, PRR11, PRR12, PRR13, PRR14, PRR15L, PRR16, PRR25, PRR30, PRR7, PRR9, PRRC1, PRRC2A, PRRC2C, PRRG4, PRRT3, PRRT4,
PRRX2, PRSS22, PRSS23, PRSS27, PRSS33, PRSS36, PRSS48, PRSS50, PRSS53, PRSS54, PRSS55, PRSS57, PRTG, PRTN3, PRUNE1, PRUNE2, PRXL2B, PRXL2C, PSAP, PSAPL1, PSAT1, PSD, PSEN1, PSENEN, PSIP1,
PSKH1, PSKH2, PSMA1, PSMA2, PSMA4, PSMA5, PSMA7, PSMA8, PSMB1, PSMB10, PSMB2, PSMB3, PSMB4, PSMB6, PSMB7, PSMC1, PSMC2, PSMC3, PSMC4, PSMC5, PSMC6, PSMD1, PSMD10, PSMD12, PSMD13,
PSMD14, PSMD2, PSMD3, PSMD4, PSMD5, PSMD6, PSMD7, PSMD8, PSMD9, PSME1, PSME3, PSME3IP1, PSME4, PSMF1, PSMG2, PSPC1, PSTK, PSTPIP2, PTAR1, PTBP1, PTCD2, PTCD3, PTCH1, PTCH2, PTCHD1,
PTCHD4, PTDSS2, PTEN, PTER, PTF1A, PTGDS, PTGER4, PTGES, PTGES2, PTGES3, PTGES3L-AARSD1, PTGFRN, PTGIS, PTGR3, PTGS1, PTH1R, PTHLH, PTK2, PTK2B, PTK6, PTK7, PTMA, PTMS, PTP4A2, PTPA,
PTPDC1, PTPMT1, PTPN1, PTPN11, PTPN12, PTPN13, PTPN14, PTPN18, PTPN2, PTPN20, PTPN21, PTPN22, PTPN23, PTPN3, PTPN5, PTPN6, PTPN9, PTPRA, PTPRD, PTPRE, PTPRF, PTPRH, PTPRJ, PTPRM, PTPRN2,
PTPRQ, PTPRR, PTPRT, PTPRU, PTPRZ1, PTRH2, PTRHD1, PTS, PTTG1, PTTG1IP, PUF60, PUM1, PUM2, PUM3, PURB, PURG, PUS1, PUS10, PUS7, PUS7L, PUSL1, PVRIG, PWP2, PWWP2A, PXDNL,
PXK, PXMP4, PXN, PXT1, PXYLP1, PYCARD, PYGO1, PYGO2, PYM1, PYROXD1, PYROXD2, PYURF, Q1AN28, Q5VXX5, Q5XPU7, Q6ZP70, Q6ZRK0, Q86VG7, Q8NAS8, Q96NP5, Q9H3C3, Q9P1D0, Q9P1G6, Q9P1L5, QARS,
QKI, QPCTL, QRICH1, QRSL1, QSER1, QSOX2, QTGAL, QTMAN, QTRT2, R3HCC1, R3HCC1L, R3HDM2, R3HDM4, RAB10, RAB11FIP1, RAB11FIP2, RAB11FIP3, RAB12, RAB15, RAB19, RAB1A, RAB1B, RAB21, RAB22A, RAB23,
RAB25, RAB26, RAB27A, RAB27B, RAB28, RAB29, RAB2A, RAB2B, RAB30, RAB31, RAB32, RAB33B, RAB35, RAB3GAP1, RAB3GAP2, RAB41, RAB4A, RAB5A, RAB5B, RAB5C, RAB6A, RAB6B, RAB6C, RAB7A, RAB9A,
RABAC1, RABEP1, RABEP2, RABEPK, RABGAP1L, RABGGTA, RABGGTB, RABIF, RABL2A, RABL3, RABL6, RACGAP1, RACK1, RAD1, RAD17, RAD18, RAD21, RAD21L1, RAD23A, RAD23B, RAD50, RAD51, RAD51AP1, RAD51AP2, RAD51B,
RAD54L, RAD9A, RAD9B, RADIL, RADX, RAE1, RAET1E, RAF1, RAI14, RALA, RALB, RALBP1, RALGAPA2, RALGDS, RALGPS2, RALY, RAMAC, RANBP1, RANBP17, RANBP2, RANBP3, RANBP3L, RANBP6, RANBP9, RANGAP1,
RAP1A, RAP1GAP2, RAP1GDS1, RAP2A, RAPGEF1, RAPGEF3, RAPGEF5, RAPGEFL1, RAPH1, RAPSN, RARB, RARG, RARRES1, RARS1, RASA2, RASA3, RASAL1, RASAL2, RASAL3, RASD1, RASD2, RASEF, RASGEF1A, RASGEF1C, RASGRF1,
RASGRF2, RASL10B, RASL11A, RASSF1, RASSF2, RASSF3, RASSF4, RASSF6, RASSF8, RAVER1, RAVER2, RB1, RB1CC1, RBBP4, RBBP5, RBBP6, RBBP7, RBBP8, RBBP8NL, RBCK1, RBFA, RBFOX1, RBFOX2, RBL1, RBL2,
RBM10, RBM12, RBM12B, RBM15, RBM17, RBM18, RBM19, RBM20, RBM22, RBM23, RBM25, RBM26, RBM27, RBM28, RBM3, RBM33, RBM34, RBM38, RBM39, RBM42, RBM43, RBM45, RBM48, RBM4B, RBM5,
RBM6, RBM7, RBM8A, RBMS1, RBMS2, RBMX2, RBMXL1, RBMY1B, RBMY1D, RBMY1E, RBMY1J, RBP1, RBP5, RBSN, RC3H1, RCAN1, RCAN2, RCBTB2, RCC1, RCCD1, RCOR1, RCOR2, RCOR3, RDH14, REC114,
REC8, RECK, RECQL, RECQL5, REDIC1, REEP4, REEP5, REEP6, REL, RELA, RELB, RELCH, RELL1, REM1, REN, REP15, REPIN1, REPS1, RER1, RERE, RERG, RERGL, RESF1, RESP18, REST,
RET, RETNLB, RETREG3, REV1, REV3L, REX1BD, REXO1, REXO1L11P, REXO2, REXO4, RFC1, RFC2, RFC3, RFC4, RFC5, RFESD, RFFL, RFK, RFNG, RFPL4A, RFTN2, RFX1, RFX3, RFX5, RFX6,
RFX7, RFXANK, RGCC, RGL3, RGL4, RGMA, RGPD1, RGPD3, RGPD4, RGPD6, RGPD8, RGS10, RGS11, RGS13, RGS14, RGS16, RGS18, RGS3, RGS4, RGS5, RGS6, RGS7, RGS7BP, RGS9BP, RHAG,
RHBDD1, RHBDD2, RHBDD3, RHBDF2, RHBDL1, RHBDL2, RHBG, RHCG, RHEB, RHEBL1, RHEX, RHOBTB1, RHOBTB3, RHOD, RHOF, RHOJ, RHOT1, RHOT2, RHOU, RHOXF1, RHPN1, RHPN2, RIC1, RIC3, RIC8A,
RIC8B, RICTOR, RIF1, RIGI, RIIAD1, RILPL1, RILPL2, RIMBP2, RIMKLA, RIMOC1, RIMS2, RIMS4, RIN1, RIN2, RINL, RIOK1, RIOK2, RIOK3, RIOX2, RIPK1, RIPK2, RIPK3, RIPOR3, RIPPLY1, RIPPLY3,
RITA1, RLIM, RLN3, RMDN2, RMDN3, RMI1, RMI2, RMND1, RMND5A, RMND5B, RNASE7, RNASE9, RNASEH2B, RNASEK, RNASEK-C17orf49, RNASEL, RNF10, RNF11, RNF111, RNF113A, RNF114, RNF115, RNF121, RNF122, RNF125,
RNF126, RNF128, RNF13, RNF130, RNF135, RNF138, RNF14, RNF141, RNF144B, RNF145, RNF146, RNF148, RNF149, RNF150, RNF151, RNF152, RNF157, RNF166, RNF167, RNF169, RNF17, RNF170, RNF180, RNF181, RNF187,
RNF19A, RNF19B, RNF20, RNF207, RNF208, RNF213, RNF214, RNF215, RNF216, RNF220, RNF24, RNF26, RNF31, RNF38, RNF4, RNF40, RNF44, RNF5, RNF6, RNF8, RNGTT, RNH1, RNMT, RNPEP, RNPEPL1,
ROBO1, ROBO2, ROBO3, ROCK1, ROGDI, ROMO1, ROPN1, ROPN1L, ROR2, RORA, RORB, RP1-241P17, RP2, RP9, RPA1, RPA2, RPA3, RPAIN, RPAP1, RPAP2, RPAP3, RPE, RPF1, RPF2, RPGR,
RPGRIP1, RPH3AL, RPIA, RPL10, RPL10A, RPL10L, RPL11, RPL12, RPL13, RPL13A, RPL14, RPL15, RPL17-C18orf32, RPL18, RPL18A, RPL19, RPL21, RPL23, RPL23A, RPL24, RPL26, RPL26L1, RPL27, RPL27A, RPL28,
RPL3, RPL30, RPL32, RPL35, RPL36, RPL39L, RPL4, RPL41, RPL5, RPL7, RPL7A, RPL8, RPL9, RPLP0, RPLP1, RPLP2, RPN1, RPN2, RPP25, RPP30, RPP38, RPP38-DT, RPP40, RPRD1A, RPRML,
RPS10, RPS11, RPS12, RPS14, RPS15, RPS15A, RPS16, RPS17, RPS19BP1, RPS20, RPS21, RPS23, RPS24, RPS25, RPS26, RPS27A, RPS28, RPS29, RPS3, RPS3A, RPS4X, RPS4Y1, RPS4Y2, RPS5, RPS6,
RPS6KA1, RPS6KA2, RPS6KA3, RPS6KA4, RPS6KA5, RPS6KA6, RPS6KB1, RPS6KB2, RPS6KC1, RPS6KL1, RPS7, RPS8, RPS9, RPSA, RPTN, RPTOR, RPUSD1, RPUSD2, RPUSD4, RRAD, RRAGC, RRAS, RRAS2, RRBP1, RREB1,
RRH, RRM1, RRM2B, RRN3, RRP1, RRP15, RRP1B, RRP36, RRP7A, RRP8, RRS1, RSAD2, RSBN1L, RSF1, RSKR, RSL1D1, RSPH14, RSPH3, RSPH9, RSPO1, RSPO2, RSPO3, RSPRY1, RSRC1, RSRC2,
RTBDN, RTCA, RTCB, RTF1, RTKN, RTL10, RTL3, RTL4, RTL5, RTL6, RTN1, RTN3, RTN4IP1, RTN4RL1, RTN4RL2, RTP2, RTP3, RTP4, RTP5, RTRAF, RTTN, RUFY1, RUFY2, RUFY3, RUFY4,
RUNDC1, RUNDC3A, RUNX2, RUSC1, RUSC2, RUVBL1, RUVBL2, RWDD1, RWDD2A, RWDD4, RXFP1, RXRA, RXRB, RXRG, RYBP, RYK, RYR2, RYR3, S100A1, S100A10, S100A11, S100A13, S100A14, S100A16, S100A2,
S100A4, S100A6, S100A7, S100A7A, S100A8, S100A9, S100B, S100PBP, S100Z, S1PR1, S1PR3, S1PR5, SAA4, SAAL1, SAC3D1, SACK1A, SACK1B, SACK1C, SACK1D, SACK1G, SACK1H, SACM1L, SACS, SAE1, SAFB,
SAFB2, SALL1, SAMD1, SAMD10, SAMD11, SAMD12, SAMD13, SAMD14, SAMD15, SAMD3, SAMD4A, SAMD9, SAMD9L, SAMHD1, SAMM50, SANBR, SAP18, SAP30, SAP30BP, SAR1A, SAR1B, SARDH, SARNP, SARS1, SARS2,
SART1, SART3, SASH1, SAT1, SAT2, SATB2, SAXO2, SAXO5, SAXO6, SAYSD1, SBDS, SBF2, SBNO1, SBNO2, SBSPON, SCAF1, SCAF11, SCAF4, SCAF8, SCAI, SCAMP2, SCAND1, SCAND3, SCAPER, SCARA3,
SCARB2, SCARF1, SCARF2, SCD, SCD5, SCEL, SCFD1, SCG2, SCGB1D2, SCGB1D4, SCGB2A1, SCGB2B2, SCIMP, SCIN, SCLY, SCML1, SCML2, SCN11A, SCN1A, SCN2B, SCN3A, SCN3B, SCN4B, SCN7A, SCN9A,
SCNM1, SCNN1A, SCNN1B, SCNN1D, SCO1, SCO2, SCP2, SCP2D1, SCRG1, SCRIB, SCRN2, SCRN3, SCRT1, SCTR, SCUBE2, SCUBE3, SCYL2, SCYL3, SDAD1, SDC1, SDC2, SDC3, SDC4, SDCBP, SDCCAG8,
SDE2, SDF2, SDF2L1, SDF4, SDHA, SDHAF2, SDHAF4, SDHB, SDHD, SDK1, SDR16C5, SDR39U1, SDR9C7, SDSL, SEBOX, SEC13, SEC14L1, SEC16A, SEC16B, SEC23IP, SEC24A, SEC24B, SEC24C, SEC24D, SEC31A,
SEC31B, SEC61A1, SEC61B, SEC61G, SEC62, SEC63, SECISBP2, SECISBP2L, SECTM1, SEL1L3, SELENOH, SELENOK, SELENOM, SELENON, SELENOS, SELP, SEM1, SEMA3C, SEMA3E, SEMA3F, SEMA3G, SEMA4D, SEMA5B, SEMA6A, SEMA6B,
SEMA7A, SEMG2, SENP1, SENP2, SENP3, SENP6, SENP7, SENP8, SEPHS1, SEPHS2, SEPTIN10, SEPTIN12, SEPTIN14, SEPTIN2, SEPTIN4, SEPTIN7, SEPTIN9, SERAC1, SERBP1, SERGEF, SERINC2, SERINC3, SERINC4, SERINC5, SERPINA1,
SERPINA10, SERPINA3, SERPINA6, SERPINA7, SERPINB1, SERPINB10, SERPINB12, SERPINB13, SERPINB3, SERPINB4, SERPINB5, SERPINB6, SERPINC1, SERPIND1, SERPINE1, SERPINF1, SERPING1, SERPINH1, SERPINI1, SERTAD2, SERTAD4, SESN2, SESN3, SET, SETBP1
